Organism: Mus musculus
Source: Alliance of Genome Resources disease annotations
Evidence codes: IEA electronic annotation

Associated genes (1):
- Myh8 (myosin, heavy polypeptide 8, skeletal muscle, perinatal): implicated via orthology, IEA based on MYH8 (Hsa)

Disease: distal arthrogryposis type 7
A distal arthrogryposis characterized by inability to open the mouth fully and pseudocamptodactyly that has material basis in heterozygous mutation in the MYH8 gene on chromosome 17p13.1.
Identifier: DOID:0111603
Synonyms: DA7; Dutch-Kentucky syndrome; Hecht-Beals syndrome; Hecht Syndrome; inability to completely open mouth and short finger-flexor tendons; trismus-pseudocamptodactyly
Parent terms: is a distal arthrogryposis; is a autosomal dominant disease; is a syndrome; is a Trismus; is a Multiple Abnormalities
